Gene set: Abnormal DNA Methylation MP:0008877
Species: Mus musculus
Database: Enrichr library MGI Mammalian Phenotype Level 4 2024
Set type: genes associated with a phenotype
Resource: http://www.informatics.jax.org/

Genes (38):
- Airn (antisense Igf2r RNA)
- Dhfr (dihydrofolate reductase)
- Dnmt1 (DNA methyltransferase 1)
- Dnmt3b (DNA methyltransferase 3B)
- Dppa3 (developmental pluripotency-associated 3)
- Epm2a (epilepsy, progressive myoclonic epilepsy, type 2 gene alpha)
- Gcm2 (glial cells missing homolog 2)
- Gnas (GNAS complex locus)
- GNAS-AS1
- Hmces (5-hydroxymethylcytosine (hmC) binding, ES cell specific)
- Kcnq1ot1 (KCNQ1 overlapping transcript 1)
- Kmt2b (lysine (K)-specific methyltransferase 2B)
- Bap1 (Brca1 associated protein 1)
- Mbd4 (methyl-CpG binding domain protein 4)
- Mdga2 (MAM domain containing glycosylphosphatidylinositol anchor 2)
- Mettl14 (methyltransferase 14, N6-adenosine-methyltransferase subunit)
- Mettl23 (methyltransferase like 23)
- Mettl9 (methyltransferase like 9)
- Mis18a (MIS18 kinetochore protein A)
- Piwil2 (piwi-like RNA-mediated gene silencing 2)
- Pnldc1 (poly(A)-specific ribonuclease (PARN)-like domain containing 1)
- Rasgrf1 (RAS protein-specific guanine nucleotide-releasing factor 1)
- Rnf4 (ring finger protein 4)
- Setd1a (SET domain containing 1A)
- Smchd1 (SMC hinge domain containing 1)
- Snrpn (small nuclear ribonucleoprotein N)
- Sp3 (trans-acting transcription factor 3)
- Tdg (thymine DNA glycosylase)
- Tdrkh (tudor and KH domain containing protein)
- Tsix (X (inactive)-specific transcript, opposite strand)
- Uhrf1 (ubiquitin-like, containing PHD and RING finger domains, 1)
- Uhrf2 (ubiquitin-like, containing PHD and RING finger domains 2)
- Usp29 (ubiquitin specific peptidase 29)
- Xist (inactive X specific transcripts)
- Zbtb16 (zinc finger and BTB domain containing 16)
- Zdbf2 (zinc finger, DBF-type containing 2)
- Zfp296 (zinc finger protein 296)
- Zfp42 (zinc finger protein 42)
